Zfp386 (zinc finger protein 386 (Kruppel-like))
Mus musculus, DoRothEA, low-confidence levels D and E

Confidence scale: A (highest, curated) to E (lowest, predicted from motifs or co-expression)

Confidence E, positive mode of regulation (919):
Nxnl2, Pspn, Spin2f, Prcd, Psd, Czib, Bola1, Creb3l4, Il11ra2, Adamts10, Prkcsh, Patz1, Rnaseh2c, Brat1, Amd2, Fam228b, Bricd5, Nyap1, Xylt2, Gal3st1, Lrrc75b, Dema1, Gng7, Snorc, Npdc1,
Tmem121, Haghl, Nicn1, Kat2a, Hspa9, Pnpla7, Myh7b, Zfy2, Mrps26, Zfp688, BC034090, Hexim2, Inppl1, Stk11, Pop5, Dmap1, Klc4, Tfap4, Grtp1, Hspa1b, 2310033P09Rik, Ccdc159, Lrrc23, 1700003E16Rik, Rbm4b,
Fndc11, Iffo1, Ndrg3, Thap3, Mta3, Mill2, Dgcr6, Cln3, Me3, Mast1, Pak4, Cbln3, Ccs, Fbxo17, Thap2, Rasgrp2, Traf1, Ddx21, Mtfr1l, Mrpl48, Slc12a9, 6820408C15Rik, Dhrs1, Sec24a, Spef1,
Rwdd3, Recql5, Lpcat4, Men1, Fcsk, Dvl2, Ccdc154, Coq10b, Dtx3, Trp53i13, Slc26a11, Smpd3, Klhdc9, Myo15b, Map3k10, Gal3st4, Ucn, Mill1, Dalrd3, Swi5, Spin2d, Mamdc4, Mxd4, Fam98c, Llgl1,
Tbx19, Ccdc74a, Rnaset2a, Endov, Poll, Itpkb, Tcea2, Mapk3, Cyhr1, Ctps2, Gfer, Mycbpap, Gabbr1, Cdk18, Haao, Ppp1r3f, Rarres2, Tmem221, Pyroxd2, Hif1a, Fam89b, AI837181, Haus2, Khk, Kyat1,
Rnf220, Izumo4, Mzt2, Cbx7, Slc27a5, Mypop, Tbkbp1, Pygo2, Trappc5, Ccdc61, Spata33, Apba3, Wdr43, Mettl25b, Hdac10, Six5, Mettl21a, Ilf2, Cep131, Ints11, Commd3, Akip1, Inpp5e, Sema4f, Cnnm2,
Acot8, Zcwpw1, Lrrc20, Slc41a3, Nip7, Uqcc1, Aagab, Atp6v1g2, Sox12, Zfhx2, Trank1, Mex3b, Commd7, Usp21, Rnaseh2a, Fn3k, Zfp316, Tedc1, Frs3, Syp, Sema6c, Tbcd, Nynrin, Hdhd3, Ccdc78,
Ranbp10, Abhd8, Ccdc47, Mef2b, Zfp444, Kmt5c, Galt, Lamtor4, Ptrh2, Hdac6, Rbck1, Ankrd13d, Msantd2, Slc31a1, Tmem9, Hinfp, Rnf215, Disp1, Snupn, Uqcc6, Abhd14a, Fam117a, Rcor2, Tmem129, Klhl22,
Trip12, Snrnp70, Arhgap33, Tnfrsf25, Ptch2, Smarcal1, Irf4, Mus81, Rex1bd, Gck, Bmp4, Vegfb, Ccdc30, Lrrc51, Ccdc24, Thbs3, Ing4, Tceanc, Specc1l, Fkbp8, Zfp524, Fdx2, Pnma8b, Snrpn, Spin2g,
Dnase1l2, Enkd1, Lrsam1, Map2k1, Pex6, Tmem8b, Agap3, Pgap2, Nudt2, Psmc1, Iqsec1, Robo3, Vrk3, Lig1, Bzw1, Vill, Cyp4a10, Arfgap3, Zfp358, Psme3, Sergef, Rab5a, Rab40b, Cracr2b, Hspa1a,
Fcgrt, Azin2, Ankrd53, Irf3, Cldn15, Zfp768, Chchd6, Miip, Slc46a1, Mtmr11, Smim8, Dcst2, Dnttip2, Hmgn3, Smyd5, Nucleolin, Mospd3, Slc7a1, Acss1, Nrip2, Pitpna, Mrpl41, Xkr4, Lrp3, Gspt1,
Cnpy3, Pagr1b, Cdip1, Plekhh3, Kcnc4, Pidd1, Nars1, Zfp575, Vps37d, Sirt3, Shf, Nop53, Arhgef33, Tmem106c, Larp4, Utp15, Naa50, Ppp2r3d, Piwil4, Hsd17b1, Adck5, Tmco4, Sugp1, Zfp414, Pbxip1,
Tfeb, Vkorc1, Sec23ip, Khdc1a, Bend5, Pomt1, Ap2a2, Atp5if1, Hirip3, Klkb1, Stkld1, Fuz, Rab40c, Htra2, Ogg1, Psmd11, Parp16, Ino80e, Mettl26, Pld6, Iqsec2, Nisch, Ints3, Zfp691, Acap3,
Calm3, Rccd1, Zfyve19, Kifc2, Cdk20, Ppp1r3g, Clec11a, Itga2b, Lime1, Tmem240, Ppox, C1qtnf6, Hmg20b, Ano8, Stk32c, Xrcc1, Usp40, Traip, Snapc2, Creld1, Hemk1, Klhdc3, Ccdc88b, Tmem42, Opn1sw,
Gars1, Ubac1, Actr2, Odad1, Nolc1, Ypel3, Slc25a42, Stambpl1, Llgl2, Marchf9, Dglucy, Cep89, Cd27, Mzf1, Cct6a, Zbtb48, Psma3, Gkap1, Rhbdl1, Thap7, Abca2, Selenoi, Ccnyl1, Lztr1, Tmem25,
Cnpy4, Evl, Btbd2, Misp3, Yjefn3, Cog7, Bcat2, Pigq, Lrrc37a, Haus4, Pias4, Gpsm1, Brf1, Borcs6, Ssh3, Cyp4a32, Urb2, Nup98, Tsnaxip1, Ip6k2, Pogz, Yars1, Mtarc2, Ciz1, Ttll3,
Dgkz, Ltbp3, Med22, Lrrc45, Abcb9, Cmtm5, Sirt4, Aaas, Orai3, Cdipt, Crocc, B4gat1, Pcsk4, Bcs1l, Morn4, Pcbp4, Mib2, Rarg, Mllt6, Tmem63a, Ppp1r3e, Rhpn1, Spin2e, Zfp467, Acd,
Osbpl7, Slc26a6, Ypel4, Mapk1ip1, Cdan1, Prx, Ccdc102a, Mks1, Tbc1d13, Phpt1, Fam177a, Nudt17, Hnrnph2, Traf2, Nprl2, Nt5m, Dbp, P2rx7, Mmp11, Arcn1, Acbd4, Rgs11, Cyp4a31, Fam53b, Dennd6b,
Skida1, Mri1, Pdzd4, Gusb, Eno2, Tradd, Sgsm3, Prrt1, Dut, Bscl2, Tmcc2, Ankrd13b, Sharpin, Hnrnpr, Syngr1, Hcfc1r1, Ehmt2, Mpi, Rgl2, Crmp1, Pdzd7, Atp13a3, Neil1, Gpatch4, Rp9,
Dcp1b, Slc27a1, Nhlrc4, Tmem74b, Paxx, Eeig1, Utp4, Sh2b1, Baiap3, Ankrd39, Ppp2ca, Hoxa4, Slc68a1, Ssty1, Lrrc27, Nfkbil1, Hs1bp3, Prelid3a, Engase, Stx16, Hvcn1, Acrbp, Osgepl1, Lsm12, Tle5,
Ghdc, Mmp23, Spout1, Rsad1, Cep250, Vamp2, Repin1, Copa, Napsa, Uckl1, Prrt2, Thyn1, Shfl, Ap1g2, Rras, Peg12, Fbf1, Pced1a, Prkrip1, Pxmp4, Mcfd2, Tapbpl, Apbb3, Zfp428, Mrpl43,
Metrn, Ssty2, Numa1, Spaca9, Fbxo24, Adam33, Csnk1a1, Ppp4r1, Bysl, Egfl7, 4933405L10Rik, Man2b2, Dnajb2, Sirt5, Zmynd10, Tmem205, Trappc2l, Tfrc, Rogdi, Atxn7l2, Wdr59, Dyrk1b, Rnaset2b, Zfp771, Rrp15,
Usp20, Tk2, Cct2, Rem1, Tsr1, Trim45, Babam1, Zfp90, Cers4, Pla2g6, Oaz2, Tbx6, Bzw2, Ppcdc, Spag8, Myo15a, Usf2, Cand2, Zc4h2, Ap4b1, Mob2, Cyp4a30b, Txnrd1, Hemk2, Rbm3,
Ephx2, Cc2d1a, Ppp2r5d, Lman2l, Crip3, Cdk5rap3, Tsks, Tmem91, Ggt7, Zfp512, Sufu, P4htm, Efs, Asprv1, Sh3glb2, Chlsn, Ppp1r37, Tmem219, 4931414P19Rik, Ppm1m, Hyi, Arhgef25, Taz, Zfp385c, Vamp1,
Flrt1, Zfp248, Tmed2, Tbck, Abtb1, Abhd14b, Crispld2, Mindy4, Tmem80, Psmd14, 3110040N11Rik, Dok4, Prmt7, Mpnd, Crip1, Tmem185a, Amd1, Slc5a2, Armc7, Tmie, Septin1, Inf2, Timm23, Fgf17, Tnfsf12,
Sptbn4, Nthl1, Hat1, Pagr1a, Uba7, Dcakd, Stx12, Qrich2, Tmem107, Rftn2, Paox, Khdc1b, Ddah2, Unc13d, Rnf44, Ccdc136, Tmem161a, Naaladl1, Tbc1d10c, Eda, Cdk10, Mroh6, Krabd3, Mapk1ip1l, Saxo2,
Zfyve21, Ldoc1, Abhd1, Eif4g1, Eva1b, Capn10, Stard3, Tecr, Zglp1, Trim3, Aip, Proca1, Pced1b, Cygb, Actr3, 1700030K09Rik, Hdac11, Gclm, Unk, Cdh24, Gjc2, Ap4m1, Gtpbp4, Npr2, Tab1,
Cuedc2, Gpr108, Epor, Zfp182, Pinlyp, Gsdmd, Gfm1, Gpr162, Tmem94, Xkr8, Tmem116, Lrrc59, Pno1, Map4k2, Spatc1l, Frat1, Madd, Chst12, Phf19, Lyl1, Gbe1, Cyb561a3, Ptdss2, Ankrd16, Eif3a,
Prxl2b, Tubg2, Cxxc1, Rfxank, Oprl1, Chd3, Mief2, Ly6g5c, Sat2, Zfp13, Lcat, Trmt6, Ribc1, 2310061I04Rik, Cpeb1, Fbxo46, Clint1, Catspere1, Fzr1, Thra, Coq8b, Tmem218, Parp10, Zfy1, Tbc1d17,
Zfp341, Xpo5, Pan2, Ift27, Txlnb, Zfp637, Rab37, Prrt3, Zfp2, Plcd1, Snph, Dffb, Adamts13, Zmym3, Prmt2, Cbfa2t2, Map2k5, Slc22a17, Niban3, Echdc2, Agfg1, Plaa, Arvcf, Banp, Sirt2,
Atg16l2, 6430571L13Rik, Stat3, Bcl7a, Fbxl15, Kctd7, Nmnat3, E2f3, Slc27a3, Pacs2, Ankrd23, Maged2, Gas6, Tmem39b, Mamstr, Unc119, Itgae, Nampt, Ell2, Ctbp1, Dnajc4, Vps28, Cpt1c, Stmn3, Slc35e2,
Rad9a, Ssbp4, Psme4, Gdpd3, Atp1a1, Prr14, Pmm2, Nelfb, C030006K11Rik, Smo, Atp2a2, Fancg, Card19, Wdr27, Rnf208, Phldb3, Serp2, Vps26b, Eif2d, Cops7b, Stk25, Etf1, Arl2, Igip, Ran,
Acox2, Atf6, Tnk2, Pheta1, Ocel1, Nfyc, Cby1, Cuta, Nr1h3, Prkar1b, Psmd7, Smyd3, Dnajc3, Ezh1, Ptov1, Zscan26, Hsf4, Dmpk, Zfp362, Lrrc14, Ccdc120, Zfp523, Pip4k2b, Hexd, Igsf8,
Tmem79, Ccdc28a, Kdm8, Cnnm3, Tsc22d4, Mast3, Hcn3, Cul7, Josd2, Lmf2, Srpra, Rab3a, Nme3, 2610028H24Rik, 2310011J03Rik, Prpsap1, Ubqln1, Anks3, Tmem143, Rfng, Rad52, Iars1, Fbxo15, Il11ra1, Nubp2,
Clstn1, Rad54b, Fam177a2, Clk3, Setdb2, Ltb, Rpusd3, Gpr137, Strap, Mcrip1, Ctsf, Srd5a1, Klhl33, Cog4, Chuk, Zfp511, Cchcr1, Dnal4, Tjap1, Lin7b, Cyp27a1, Khdc1c, Mmp15, Srp72, Rinl,
Dnali1, Tspoap1, Xrn2, Them6, Galm, Coq4, Ift172, Cdv3, Ajm1, Madcam1, Dnase1, Selenow, Flt3l, Gnl2, Trim65, Nbeal2, Bcl7c, Ccm2, Cplane2, Arl3, Serpinb8, Pde12, Plpp7, Zfp692, Lrfn1,
Rusc1, Stk36, Cdpf1, Sigirr, Zfp14, Amt, Isyna1, Arap1, Scrn2, Pih1d1, Nat14, Seh1l, Dhx58, Psmd12, Zfp78, Ankzf1, Mfsd1, Tmem175, Rnaseh1
